# regulation of kinase activity (GO:0043549)

Organism: Caenorhabditis elegans
Source: WormEnrichr library GO Biological Process AutoRIF Predicted zscore
Set type: genes predicted for the term from their co-expression with genes already linked to it

Genes (200):
aat-5, abts-3, acy-2, aex-3, aexr-3, amt-3, apt-9, arcp-1, arrd-6, atln-2, avr-14, bug-1, C03H5.6, cab-1, cah-6, cal-4, camt-1, ccb-1, cdka-1, cest-19, cha-1, che-12, ckk-1, ckr-2, cla-1,
clh-2, clip-1, cpna-5, daf-37, daf-4, daf-5, dgk-1, dgk-3, dgk-5, DH11.5, dkf-2, dmsr-1, dmsr-8, dop-2, dop-5, dyn-1, eat-4, egl-10, egl-2, egl-21, egl-8, exp-2, F10E7.9, F20D6.8, F21D12.3,
F26F12.3, F28C1.3, F28E10.1, F32B5.7, F54C9.7, F54G2.1, fbxa-24, flp-1, fmil-1, frm-3, frm-8, gar-1, gar-2, gbb-1, gbb-2, glb-24, glb-25, glc-3, glr-5, gpa-3, gpa-7, gpcp-1, gpr-158, H01G02.3, H10E21.5,
hda-4, hif-1, ida-1, ilcr-1, inx-1, jip-1, jnk-1, jph-1, K05F1.6, kcnl-1, kcnl-3, kin-1, kvs-3, lgc-39, lgc-46, lgc-56, lin-14, lin-59, M02E1.1, M03C11.1, madd-4, marc-5, mec-4, mef-2, mfsd-6,
mgl-2, mgl-3, miz-1, mpz-1, nca-2, ncx-4, nep-11, nep-26, nhr-1, nhr-157, nhr-88, nlp-14, nlp-8, npr-2, npr-3, nrsn-1, nrx-1, nssp-70, olrn-1, pde-1, pde-3, pde-4, pdf-1, pdfr-1, pef-1,
pghm-1, pitp-1, pkc-1, plc-1, pll-1, prhg-1, ptl-1, ptp-3, qui-1, R13H7.2, rab-3, rbf-1, rga-6, rgs-6, rimb-1, sbt-1, scd-2, seb-3, ser-3, shl-1, sipa-1, slo-1, sma-9, snt-4, sol-1,
srsy-2, sul-2, sulp-1, syd-1, T04C9.1, T12A7.2, T13H5.1, T28D6.5, tag-180, tax-6, tbc-16, tbc-8, tmem-132, tom-1, tpa-1, trk-1, trp-1, trp-2, twk-17, twk-2, tyra-3, ubc-17, unc-1, unc-10, unc-103,
unc-104, unc-13, unc-14, unc-16, unc-18, unc-2, unc-26, unc-31, unc-36, unc-41, unc-7, unc-73, unc-77, unc-79, unc-80, unc-9, VM106R.1, W05H12.1, wdfy-3, xbx-5, Y53F4B.12, Y54G2A.26, ZC581.9, zfh-2, zfp-1
